Organism: Xenopus tropicalis
Source: Alliance of Genome Resources disease annotations
Evidence codes: IEA electronic annotation

Associated genes (9):
- aifm1 (apoptosis inducing factor, mitochondria associated 1): implicated via orthology, IEA based on Aifm1 (Rno)
- bad (BCL2 associated agonist of cell death): implicated via orthology, IEA based on Bad (Rno)
- casp1 (caspase 1): marker via orthology, IEA based on Casp12 (Rno)
- chrm3 (cholinergic receptor, muscarinic 3): implicated via orthology, IEA based on CHRM3 (Hsa)
- fgf2 (fibroblast growth factor 2): marker via orthology, IEA based on Fgf2 (Rno)
- prtn3 (proteinase 3): implicated via orthology, IEA based on Elane (Rno)
- rgs2 (regulator of G-protein signaling 2): marker via orthology, IEA based on Rgs2 (Rno)
- rgs4 (regulator of G-protein signaling 4): marker via orthology, IEA based on Rgs4 (Rno)
- slc18a3 (solute carrier family 18 (vesicular acetylcholine transporter), member 3): marker via orthology, IEA based on Slc18a3 (Rno)

Further genes annotated to more specific terms (270):
adcyap1, adcyap1r1, adra1a, adrb2, agtr1, agtr2, aif1l, akt1, amacr, apcs.2, apcs.3, apex1, areg, atp5mc2, aurka, axin1, bax, bcl2, bcl2l1, bdnf, birc5, bmp4, brca1, ca2, ca9,
camkmt, casp3.2, casp9, cat, cat.2, cat.3, cav1, cbx7, ccnd1, ccne1, ccng1, cd40lg, cd44, cd82, cd9, cdc25a, cdc25b, cdh1, cdh13, cdh3, cdk1, cdk2, cdk4, cdk6, cdkn1b,
cdkn2b, chek2, chrna3l, col1a1, col3a1, col6a3, comt, comt.2, crp.1, crp.2, csf3, ctla4, ctnna1, ctnnb1, ctsb, cxcl10, cxcl2, cxcl9, cxcr2, cyp19a1, cyp1a1, cyp1b1, dapk1, dnmt1, dstyk,
dusp1, e2f1, eef1e1, egfr, eln1, ephx1, epx, erbb2, erbb3, erbb4, ercc2, esr2, ezh2, f2, fanca, fas, faslg, fgf1, fgfr2, fgfr3, fhit, fn1, gja1, gja5, gsr,
gstm1, gstt1, hif1a, hk1, hmbs, hras, hsp70, hspa1b, hspa1l, htr2a, ifng, igf1r, il18, il1b, jup, kdm4a, kdm4b, kdm5b, kdm6a, kdr, kiss1, kit, kras, krt61, krt78.9,
lifr, LOC100135405, LOC100485197, LOC100485356, LOC100485405, LOC100485927, LOC100488536, LOC100490280, LOC100490385, LOC100492329, LOC100494223, LOC100494743, LOC100494747, LOC100494903, LOC100494927, LOC100495470, LOC100496615, LOC100496716, LOC100497756, LOC100498223, LOC100498375, LOC101730710, LOC101731804, LOC101732468, LOC105946059,
LOC105946938, LOC108647333, LOC116408605, LOC116408897, LOC116408899, lta, map2k4, mapk14, mdm2, mgmt, mif, mki67, mlh1, mmp1, mmp13l, mmp2, mmp7, mmp9.2, mpo, mre11, msh2, msh6, mthfr, mtor, mtr,
muc1, muc2, muc5ac, myc, myocd, ncstn, ngf, ngfr, nme2, nos2, nos3, nqo1, nrg1, nrip1, optn, pax2, penk, phb1, plk1, pmf1, pms2, pparg, prkca, pten, ptgds,
ptger4, ptgs2, ralbp1, rassf1, rb1, rela, retn.3, rhoa.2, rhoc, robo2, rras, rras2, rrm2.2, runx3, serpine1, sf3b1, slc11a1, slc3a1, slc7a9, smad4, socs1, sod1, sod2, sox17a, sox17b,
sox17b.2, sox4, sparc, srsf9, stat6, sult1a1, tacr1, tbx18, tert, tff3, tgfbr1, thbs1, timd4, timp1, timp2, timp3, tlr2, tnf, tnfrsf10b, tnxb, top2a, tp53, tp63, tp73, tph2,
trim29, trpa1, trpv1, tymp, tyms, ube2i, upk3a, vcam1, vegfa, vegfb, vegfd, vhl, wif1, wnt7b, XB22062350, XB5802829, xdh, xrcc1, ywhaq, zng1b

Disease: bladder disease
A urinary system disease that is located in the bladder.
Identifier: DOID:365
Synonyms: bladder diseases; urinary bladder disease; urinary bladder diseases
Parent terms: is a urinary system disease
Child terms with annotated genes: overactive bladder syndrome (13); bladder exstrophy (1); congenital megabladder (1); neurogenic bladder (1); urinary schistosomiasis (2); bladder neck obstruction (16); cystitis (63); female stress incontinence (1); Urinary Bladder Neoplasm (175); cystinuria (3); vesicoureteral reflux (26)
